Organism: Homo sapiens
Source: Enrichr library Reactome 2022
Set type: genes taking part in a curated pathway
Resource: https://reactome.org/download-data

Genes (2465):
TAS2R16, NR2E1, SYDE2, CBFB, RHO, PTK6, HNRNPF, ROCK2, PDGFC, CLASP1, ITGB5, DYNLL1, CCL5, CCL2, SHC2, AAMP, PLXNB1, F2R, KNTC1, E2F3, USP25, PRKAG3, LDHD, NOTUM, KEL,
H2BC15, ERBIN, VANGL1, STIP1, CCL28, RNF43, MAPK6, PLEKHG5, TNRC6C, LHB, POMC, DEPDC1B, PSMA5, ZNF367, DNER, EDNRA, TCF12, SRY, CCL3, PPP2R5D, MAML1, DTX4, SHMT2, CYP26C1, SNAP23,
SPOP, NF1, GLI3, MYB, TBL1XR1, MYH10, FGF20, CD200R1, INSL5, RIPK2, LTBP1, PSMD12, WLS, TAX1BP3, S1PR5, PRKAG2, RGS6, PTGFR, NR5A2, MC4R, PYY, AMIGO2, DGKE, SACK1B, CENPU,
TFDP2, OCRL, DLG5, PRLH, ANXA1, H2AB1, STAP2, RPS6KB1, EVL, ATP6V0B, RNASE3, PPP2R5C, PRKACG, TGIF2, KAT2B, PPM1A, OPRK1, OPN4, IL2RB, ABCG1, ATP6V1G3, CENPI, TLR9, PDGFB, PPBP,
PLEKHG2, PTN, UTS2, TNFRSF10D, ITGAV, CCND3, MYCN, SMOX, FLRT1, SPTAN1, ARHGAP25, PPP1CA, GPR143, HHIP, DSPP, STAG2, MUC13, CENPK, TAS2R14, USP13, CENPN, FGFBP2, CHGA, IFT140, IL6ST,
AXIN1, TGFB2, SSTR1, CDC20, POLR2A, NOXA1, KPNA2, GNRHR, THBS1, ASCL1, ARHGAP45, ACTA2, GLI2, FKBP5, GNAI3, HDAC11, FGF10, CCR1, GPR32, PSMB11, ARHGAP39, TAS2R9, RDH5, COL9A1, RPS6KB2,
RALGAPA1, MC3R, BMPR2, TANK, CAVIN1, CLTC, IL5, FOXH1, FLRT2, CSNK1E, RGS19, SPTA1, DDX39B, IFT172, NMBR, E2F1, ARHGAP31, ARHGEF9, FYN, DEF6, ARHGAP40, PDHB, RAPGEF2, DOCK2, EPSTI1,
SAMM50, JAG1, AHCYL1, OMG, NRP2, IL2RA, POLR2J, RAC2, NFKB1, PTGER4, FES, PCP2, ADD3, MMP10, RACGAP1, ACVR2B, IKBKG, THBS4, RGS1, NCOA3, ARPC5, PTEN, RSPO4, ESR2, GPAM,
DAGLA, SOCS1, XK, CENPE, SFRP2, NUP85, P2RY12, CXCR2, FFAR3, LPAR5, PMEPA1, SOWAHC, GOLGA3, TMEM87A, DGKQ, LPAR3, FGF9, DUSP6, GPR15, WNT9A, PDE7B, AGO3, C5AR1, FARP2, ARL13B,
GNB4, RRAGB, CXXC5, PSME4, KHDRBS1, ARHGAP44, CDK5, GFRA3, ACVRL1, AKT2, UBXN11, H3C13, GPR68, KLC4, FGF4, MAML2, TRIP10, CYLD, PPARD, NCF4, JUND, PKP4, CASP3, CXCL16, BTC,
IQGAP1, PYGO1, PPP2R1B, UBE2D1, SORCS3, FN1, WNT2, S1PR1, TRAK2, GPR25, TAS2R19, MAP3K7, JAK3, DNAJB1, NOG, HNRNPM, INCENP, CXXC4, ARHGEF39, RET, DOCK7, NTF3, REPS1, HDAC5, CSF2RA,
C1QBP, CILP, IRS2, CALM1, BUB1, H2BC17, ATP6V1C2, CRHR2, IGF1R, STAT3, PLD2, CKB, GPER1, UCN2, PNOC, TAS2R30, HSP90AB1, CLSTN1, LRP6, HCAR1, S1PR3, RBBP6, TJP2, PPAN-P2RY11, RSPO3,
PARD6B, CCKAR, DUSP9, SPTB, KHDRBS2, RXFP3, FGB, HGS, KREMEN1, TPH1, MOV10, RRAS2, RPS6KA2, CAMK2A, CYSLTR2, FPR3, NPSR1, TNFSF10, CDH5, HEY1, DBN1, ARHGAP21, PDE1A, PPP3CB, H2BC4,
MECOM, CHUK, BMPR1A, MYC, KSR1, GPR183, CNKSR1, ARL4C, TNKS2, EREG, SMURF1, NCK2, TMED2, RBMX, MTNR1B, DOCK3, MTA1, GRK3, FZR1, CSNK2A2, CDK5R2, TRHR, SH3PXD2A, ARHGAP11B, VMA22,
HIF1A, GATD3, B9D2, ATP6V1G2, DRD2, BTK, PHLPP1, ADCY2, ATP2A1, RFNG, NCOR2, OPRL1, TAS2R43, SOX6, FRK, EFHD2, ANGPTL3, GPNMB, GPR4, MAPK7, LIMK1, DZIP1, DERL2, ABHD17B, EDN2,
GFAP, FZD7, BIRC5, TRIM33, PBX1, WDR81, TRAK1, PPP2R5A, HRH3, ALDH1A3, VAV1, ATN1, RHOQ, RHOD, FFAR2, CX3CL1, LTB4R, ADRA2A, SIN3A, GRM2, BCAP31, PRKCI, H2BC1, SLC38A9, GPR150,
GABRB2, S1PR2, RGSL1, HNRNPA1, TRIB3, WDR19, VGF, CYSLTR1, CPT1A, DNAL4, PLIN3, AAAS, RLN3, PDE3B, IL32, RBCK1, PKN3, VWF, PSMD3, CD86, DAAM1, TAS2R45, VIPR2, SHOC2, CCL27,
MYO9A, CCDC88C, DUSP7, FAM13B, PDK2, ARPC2, GNG11, SCRIB, TAS1R1, RXFP4, XIAP, KISS1, RHOBTB2, ABR, TYK2, STAM2, TSHB, DGKH, DTX1, SNAI1, SSTR5, ERLEC1, KLC3, PPP1R12B, PSMD7,
CMA1, MYO9B, TGFB1, UBD, GPR18, PRKAB1, PAFAH1B1, LATS1, FOS, NUF2, FPR2, RHOF, ARHGEF2, RBFOX2, OPN5, MCAM, BMP10, TAAR8, TSHR, PSMA1, DRAP1, NPHP4, REST, PDE5A, PIGU,
MATK, STARD13, HTR1F, TRH, HES5, ADGRE5, RND2, FGD5, HGFAC, AHCTF1, CXCL6, FMNL3, P2RY4, TLE3, GTF2F2, EED, CASP9, PENK, RANBP9, ARFGAP3, TNS3, FURIN, PTGDR, KHDRBS3, SH3GL1,
YWHAZ, TAS2R31, ICOS, GPSM3, PPP1R1B, HTR7, WNT7B, SMAD7, EPN1, SAA2, NLK, EGR4, FNTA, PTGER3, GPHA2, PIK3CB, MRLN, CCNK, RHOH, ITGB8, FGF23, PRKAR2B, XCR1, KALRN, SPTBN4,
PRICKLE1, KNL1, UBE2D3, PSMB1, INSL3, LEO1, FER, SPPL2B, ABHD6, SMAD3, MAP3K11, ARHGAP17, PDE4A, CCNT2, GREM2, AGTR2, FGD1, GNAQ, CEP97, PLCB3, PDE3A, H2AC4, IFT57, TLE5, NTRK3,
IHH, PTPN12, GRM7, BASP1, ALDH1A1, PDGFRA, WWC1, GJA1, TLE1, RNASEH2A, CRK, PDE4C, CCDC187, MARK3, ITGB3, TIAM1, GNA15, EGFR, RPGRIP1L, SALL4, CPSF7, GIPR, CHD3, TAX1BP1, HDAC6,
SPARC, NANOS3, CD274, RASA3, EEF2K, ARHGAP1, SOX3, ATP6V1E1, GTF2A2, OPRM1, POU2F1, EGR3, DUSP16, CAMK4, RGL2, STK38, ABCG8, ATP6V0C, PLIN1, CYP26B1, CCRL2, SOS2, ARHGAP28, NAB2, RUNX1,
IAPP, ARPC1A, TACR2, RHOC, EZH2, KIF2B, SFTPA2, BCL2L11, GRB2, NRIP1, NCOR1, PDPK1, IL6, CXCL1, GNA14, CAB39, ARHGAP9, RELA, GABRG3, GNAT1, BEX3, PLCG2, CX3CR1, PLEKHG3, THBS3,
PTPN18, PREX2, ARFGAP2, NTRK1, PRKCB, ALDH8A1, ADH1A, RXRA, ITSN1, ZNF512B, PTRH2, FGF8, E2F4, NUP43, MYH9, VEGFD, PTGER1, PPARG, ADRA1B, EIF4G1, GRK6, PML, LBR, COMMD3-BMI1, MAPK3,
RSPO1, DUSP3, PRKAA1, PTPN3, GDF2, ARHGAP15, ARHGEF35, ARHGEF17, TCIRG1, SIRT6, DACT1, PDK4, WASF1, USP9X, PIK3AP1, NCKAP1L, GSK3B, RAPGEF4, SREBF1, SPC25, RUVBL1, ARHGEF15, HDAC4, PROK2, ADCY7,
RASAL1, PRKCQ, FLRT3, CSF2RB, CDC14A, FZD4, WDR6, STAT6, PEBP1, DRD4, GPR37L1, FZD1, TOR1AIP1, RNMT, PPP2CA, FCER2, RNF2, BAG4, TIAM2, MIS12, RGS7, FKBP1A, SOX17, ARHGEF11, ADGRE3,
CTBP2, SH2D2A, PAQR3, RALGDS, PHC3, PPID, ARHGAP24, LEF1, WASF3, HTR1A, RBM15, GRM1, PSMD9, GPRIN1, PRR5, OSBPL11, RASAL3, DGKA, TSC1, NR3C1, GDNF, CASP2, MEN1, DLC1, LAMC3,
RASGRF2, WDR11, APH1B, LIMK2, HCAR3, ZDHHC7, GNB3, SH2B3, LAMTOR5, MRTFA, JUP, PDGFRB, PIK3R1, DOK1, CCL25, TLE4, QRFPR, KDM4B, DSN1, TMEM59, FGF18, XCL1, SH2B1, ESYT1, GFRA2,
RIPK1, EIF4EBP1, LAMC1, DAND5, PRKCSH, ARHGAP6, CXXC1, CORT, H2AJ, RHOT1, SPRY2, KISS1R, P2RY10, CXCL5, CCDC88A, ARHGEF4, TERT, PPP3CC, MYH11, HEYL, FNBP1, EDN3, RANGAP1, RHOBTB3, TACC3,
ARHGAP11A, ACKR4, GNAI1, DLL4, EDN1, BMP2, ATP6V0A1, MYL9, POTEF, STX5, PSMD11, CDC42BPB, FOXO1, DYNLL2, CCL7, KIF5B, GNA13, TRIB1, KIF3A, KMT2D, KDM4A, AGO1, FABP7, PLPPR1, CENPM,
DLGAP5, PSMC5, LYPLA1, ARHGAP18, TBXA2R, PDE6B, ARAF, PRKG1, ALDH3A2, RRAGD, MMP3, FOSB, AVPR1A, BCL2, KNG1, GRK2, SEPTIN7, GPR37, CKAP5, GHSR, ATP6V0A4, PRAG1, AMH, UCMA, H2BC14,
TGFBR1, POLR2G, CCL16, PDE1C, ARHGAP30, PLPPR4, CDC37, MAPK1, RAB9A, MOB1A, GNRH2, PRKCZ, NRG2, CENPA, HPN, CITED1, FLT1, PSMA3, CAV1, TGIF1, IRS4, CLTB, BLTP3B, POLR2F, PSME1,
NR4A1, PRKX, TFDP1, ARF6, CBX8, CRHBP, CHURC1-FNTB, GABRG2, AVPR2, GNG12, TCF7L2, FASLG, SOX7, CAPZB, CENPF, PIK3R6, ZW10, PRDM4, SRFBP1, NPFFR2, SKA2, GNRH1, CHD8, RDH14, ARHGAP20,
PCDH7, IRAK1, RASGRP4, P2RY13, DHH, TAS2R3, CKAP4, VRK2, PICALM, DNM1, VAPB, PCDHA4, ACVR2A, GRIN2D, SLITRK3, ADCY4, OS9, CDK8, HCRTR1, LPAR6, SPTBN5, GNB5, ADCY6, CCL13, CYBA,
PPP2R5E, ATP6V1H, MAD1L1, ADCY5, CAMKK2, FLNA, CCKBR, NOTCH4, FLT4, RALA, WIPF3, GPRC6A, SPDL1, SPPL2A, MDM2, SSTR2, CDK1, DGKI, DOCK8, MAP2K1, KDM3A, RICTOR, POLR2L, TRA2B, CDKN1A,
SKIL, RNF41, BIRC2, CCR2, NCBP2, USP34, CXCL12, EP300, ZRANB1, PLCB2, NTSR2, NRAS, BDKRB2, MMP9, TMOD3, LAMC2, ABCA1, OTUD3, TNFRSF1A, RGS3, FGF1, RGS22, AGTR1, SMAD1, ABI1,
SH3RF1, SRF, OPN1SW, PPP1R12A, MTNR1A, RPS6KA1, PLEKHG4B, FGF6, CXCR5, MAPKAP1, COL9A3, B4GALT1, TAS2R8, MC5R, PRKAR2A, FARP1, FGF7, RRAGA, FSTL3, PDE4D, AMOTL1, ADGRE1, MCHR1, NCK1, STARD8,
CTNNA1, PTGES3, NUDC, PDE7A, PCK1, AKT3, RXRG, CDC25C, AKT1, DOCK5, RXRB, ARHGAP5, TEC, GPR55, ARHGAP33, ID1, VIPR1, TRPC7, RAP1GDS1, AGO4, SOCS3, SERPINE1, NF2, TAS1R3, GIT1,
CAMK2G, BUB3, STEAP3, UBC, DAGLB, ANKFY1, DLK1, PEAK1, MRAS, HDAC2, CCL23, PPP1CB, PHLPP2, NOX1, PRMT1, SWAP70, KL, GATA3, CDKN2B, ACKR3, IL33, MAD2L1, RRH, DGKG, RPS27A,
TAC3, FGG, EIF4E, NRG1, NRG4, ARHGAP42, TCF7L1, H3-3B, FAM135A, STK10, FGFBP1, OFD1, PPP2R1A, DHRS4, TXNL1, MBD4, TRAF1, MLNR, RARA, AP2A1, COL9A2, KIF14, HDAC1, ADCY8, HDAC10,
RCOR1, IGF2BP1, DKK4, NELFB, MAPK12, DUSP2, PSMC3, ECE1, KIT, RGS10, CRHR1, ARHGEF12, SST, HEBP1, ARAP3, PDE1B, PTCRA, CFLAR, PLCB4, CCNE1, ID2, LGR6, KCTD13, ANKRD26, RDH16,
RGS5, KIF2C, LYL1, RASGRP2, EFCAB7, S100B, NEDD4, BDKRB1, KCTD6, INHBA, BRS3, CTSD, RAB9B, BTRC, SHC1, DPEP3, ITPR2, SHC3, SMAD4, DYNC1LI2, RRAD, PCSK6, MADD, RHOV, EPAS1,
GLP1R, FOSL1, BAX, GRM8, FLOT1, PARP1, RGS11, SH3GL2, ATP6V1B2, ARHGAP26, CCR8, ARHGAP29, EBAG9, SPNS1, TAAR5, HTR1D, GNG2, ITGA2, ARHGAP4, ST3GAL6, SUZ12, SOX4, DYNC1LI1, PLXND1, EEF1AKMT4-ECE2,
PLCG1, DUSP5, FGFBP3, POLR2K, WIF1, CCNC, OPN3, NCOA2, MGLL, GNG3, WIPF1, SCUBE2, PXDN, ADAM12, CBL, PLXNA1, PSMB8, NMU, RBBP5, PSMA7, TNKS, ARHGDIA, ARHGEF40, FGF13, PTH2R,
GNAT2, CTNNBIP1, TEK, GABRQ, DVL2, DOCK6, CENPH, RCC2, BCL9, SRC, WNT10A, P2RY1, H3C7, SMPD2, H2AC19, ATP6V0E2, MPP2, SCAI, FOXO3, RAMP3, WNT8B, MC2R, H2BC12L, GNA12, KSR2,
HTR4, WNT3, TAS2R4, MYD88, PIK3C3, TNFRSF10A, IL17RD, ARTN, AKAP13, ELF3, SPINT1, RBX1, PPP2R5B, ID3, CLTA, ICMT, TRIM27, PMF1-BGLAP, NISCH, CCR7, ARHGEF10, FZD8, GRB7, RND3, ATP6V1D,
INTU, ADAM17, TAB1, TRPC6, F11R, HDAC8, PTH2, FGF3, H2BC13, SEH1L, NGEF, IRAK4, PTPN7, RHPN2, ARHGAP35, BRK1, GABRB3, CAMK2B, ULK3, PPP1CC, ACKR1, CREBBP, FLT3LG, DGKK, AMOT,
ACTR3, ACTN2, DLAT, VCP, PTPRK, RGS16, RASA2, SUFU, LAMTOR1, ANLN, LRRC1, SPC24, ARHGAP32, ARRB1, ANGPT1, CNOT6, NOTCH2, ABCD3, MPZ, RXFP2, NPW, SEM1, STRADA, SPINT2, ARHGEF28,
ARHGAP10, ARHGEF25, WASL, MTX1, ATP6V1A, PHC2, FZD2, YWHAB, TAS2R13, KITLG, USF2, FBXW7, TLE2, RTN4, SOX2, YY1, PIK3CG, CALCR, NFATC1, VAV3, GFRA1, OXGR1, RBPJ, SEC13, ADAP1,
TGFBR2, PSMA6, GALNT3, ATP1B4, GNG7, GPR20, RHOA, PYGO2, DOCK11, MYL6, PF4, LRRC7, SGO2, ACTG1, PGF, H2BC5, HTR6, KBTBD7, PGRMC2, ADORA3, TWF1, NMUR2, PTPN2, ZFYVE16, CDK9,
UBE2M, DYNC1I2, CCR6, YWHAQ, CCL20, ATP2A2, RGS18, KLKB1, TAS2R38, DYNC1H1, LRIG1, WNT8A, C1QTNF1, IER3, PDE10A, DGKZ, DSG2, ROPN1, GAL, FADD, H2AC6, SLK, PSMD14, SCTR, SH3BP1,
AURKB, BAIAP2L1, PIK3R5, AXL, H2AC14, ADM, PAK4, SPTBN1, NPB, MIB2, CXCL8, UCN, PPY, PRKCD, IL6R, LTBP4, MAPK8, ADGRE2, PIK3CA, RANBP10, TAS2R10, SNX3, LGR5, ABL2, RAMP2,
RNF20, SYK, H2BC9, ABCG5, WHAMM, ACTR2, WNT4, RING1, SCD, ATP6V1E2, WWP2, CD19, TAS2R60, FFAR4, RNASE1, CCL21, C3, HEY2, DBT, MIB1, VEGFB, NOX3, ARHGAP23, C5AR2, ATP6AP1,
LMNB2, ARHGEF16, KLB, SENP1, NCKAP1, MAPRE1, LTBP3, VHL, ABI2, FRS3, ITGA5, ROCK1, SSTR3, CDK5R1, GPR84, FGF5, RASAL2, TACR3, POLR2B, WWP1, S1PR4, OPN1LW, DUSP8, PEA15, IFT88,
SHKBP1, SDR16C5, H2AZ1, CCT2, DOCK10, HRH4, FSHB, KCNH8, TRADD, FGF19, PKN1, ATP6V1F, PTPN13, RPS6KA3, FFAR1, ARC, TAS2R46, UGT1A3, GNB1, NLN, LAMB3, VEGFC, DHRS9, CHEK1, SYVN1,
C3AR1, NSMAF, BOC, ESRP1, NUMB, MCF2L, SPHK1, ARHGAP8, WIPF2, CDKN1B, SMAD9, FUZ, S100A9, YAP1, FRS2, MOB1B, JAK1, KTN1, CDC73, STAT5A, PTPRZ1, HSPE1, LRP5, FGA, GNAZ,
CRABP2, FGD4, PPP1R14A, GHRH, TNF, PTPRA, MAML3, GALR2, STRADB, GPBAR1, CRH, TAB2, TF, BUB1B, COL4A5, NPFFR1, GSK3A, PIP5K1C, PGR, CXCR1, PTPN1, RAG2, BAMBI, OPRD1, CASR,
NGF, ABHD17C, LAMTOR3, AP2M1, APOC2, APOD, CALCRL, TPM3, ADCY9, ATP6V1C1, TAS2R1, GLI1, OTULIN, RAPGEF1, SOST, RHPN1, H2AX, ALK, UHMK1, GRM6, RNF146, ARHGEF38, TIA1, DRC4, GPR45,
KLHL12, RASGRP1, FST, ALDH1A2, NMUR1, CBY1, TRAT1, FGFR2, REXO2, RAP1B, POLR2E, VIM, MOSPD2, PPP1R15A, PRKACB, MMP7, PSMD6, POGLUT1, FOXO4, FOXA1, RAB4A, ADORA1, LMAN1, DYNC2H1, CCT7,
SYDE1, STAT1, GMIP, PDE8B, P2RY14, VAMP3, CFTR, EPS15, VAV2, TAAR6, LAMB1, TAS2R42, PIK3R2, BAIAP2L2, ACKR2, GABBR2, ATP6V1G1, GNG13, CNKSR2, GIT2, PSMB6, BAD, ACVR1B, GATAD2B, ATP6V0A2,
MAPKAPK2, RARG, PORCN, PIP5K1A, STK11, VPS26A, CDC42EP3, AP2B1, PDHX, ZDHHC9, PTPRU, COL4A4, CCL22, PPP3CA, ACVR1C, UTS2R, H2BC21, LHCGR, BRAF, EPHA2, IKBKB, KREMEN2, CENPS-CORT, PSMA4, MAF1,
FZD10, PRLHR, TAS1R2, CAB39L, BCL9L, GNAI2, CTBP1, GOLGA8R, RASGEF1A, H2BC3, HINT2, NOTCH3, RAB7A, PDE6D, RBL1, UBA52, PRC1, RRAGC, RDH11, RAG1, UTS2B, PTK2, SCT, YES1, HCRT,
CDK2, RARB, TAS2R41, PSMD4, IFT122, ACBD5, MAPK14, PAG1, AMER1, TAC1, ATP6V0E1, AREG, NPY, PSMB3, HDAC7, ACTN1, CNTN1, TTC21B, INS, STAT5B, ABL1, HOMER2, GNG4, CHRDL1, NRG3,
SOS1, GNAT3, GRAP2, NUP107, EVC, LAMA2, PFN1, NTRK2, ANOS1, PTPN11, DUSP4, PTHLH, COL6A3, RDH13, RLN2, NHS, GPR35, AMOTL2, CDC42EP5, DGKB, ZNRF3, STK4, USP2, CCL1, ELMO2,
CCL11, CYP26A1, PSMB7, GOPC, NPY5R, TJP1, F2RL2, CLIP1, H2BC11, WAS, ARHGEF7, FAM169A, TIAL1, RGS14, USP8, LAMTOR2, FLOT2, CETP, CXCL13, PDHA1, WNT9B, SRGAP1, CHRM2, RBBP4, PTK2B,
BCAR1, AGO2, SPRED2, RAD21, CBX2, TNS4, MTMR1, CHD1, NEURL1, HSPB1, RHOBTB1, NCF1, RND1, CUL3, ACTC1, PRKAB2, PLEKHG1, RHEB, FGFR4, HCAR2, NDE1, FMNL2, KLK2, GFOD1, SGO1,
CRABP1, LRRC41, PRKCE, TNRC6A, MAP2K5, DYNC1I1, HTR1B, PSME2, TBL1X, TAS2R7, COL4A3, APOE, IRS1, WNT16, APBB1IP, ADH1C, H4C15, MEF2A, SHARPIN, LYN, MKRN1, AVPR1B, MAG, DUSP10, TEX2,
RGS17, VAPA, GATAD2A, PSMA8, RNF31, AXIN2, GPR176, RAMP1, GPR27, CAMK2D, SLC1A5, DKK2, ELMO1, PHB1, FGF16, LAMA5, DRD3, APLN, SKP1, PRKAG1, CLASP2, IL5RA, SOCS6, RGL3, CCNT1,
CXCL9, RAB6A, WASF2, PROKR2, USP7, FABP6, HRAS, NUP98, SEL1L, FSTL1, HTR5A, PLEKHG4, MKS1, CTNNB1, AP2A2, POLR2D, SRGAP2, FILIP1, RASA4, CDC42EP1, PLPPR2, IGF2, PARD6A, OPHN1, GHRHR,
ARHGEF3, CXCL2, MYO19, SNW1, TRAF6, NMS, DOCK1, RSPO2, RGS8, CSNK1G2, JUN, OXT, COPS2, GFRA4, FAF2, RHOG, NTF4, KIDINS220, PDHA2, ADCY1, PTPRS, SPRED3, P4HB, RGS20, CCND1,
LTB4R2, F2RL3, P2RY2, MACO1, KIF18A, CXCR4, NIPSNAP2, CBX6, ARPC1B, EMC3, GREB1, NDUFS3, PROC, DGKD, ADCYAP1R1, NTSR1, PIP4K2B, GNG10, TGFA, NOXO1, USF1, LAMTOR4, MTOR, SOX13, CCR5,
COPS4, EGF, LIN7B, MYLIP, NRP1, PPP5C, DLL1, GPR31, TFF1, ARHGDIB, UCN3, WDR91, CENPQ, WNT6, RHOB, HOXC13, CBX4, PRKAR1A, PRDM1, NEFL, USP4, CASP10, BAIAP2, KIF2A, PDK3,
CCR3, FGFR1, PSMB4, LINGO1, STMN1, MCF2, RHOU, ARPC3, NDC80, TULP3, ERCC6L, NDEL1, PHC1, POLR2C, PSMA2, USP15, LFNG, TMED5, KANK1, DIAPH2, ADH7, OXER1, MCHR2, XCL2, CUL5,
ITCH, PDE8A, PDE6A, TGFB3, WNT5B, CDC42EP2, SPRY1, CREB1, DNM3, ST3GAL3, CDC42SE2, NEDD4L, ADORA2B, SH2B2, ALS2, PSENEN, CHRM5, DOCK4, TRRAP, MXD4, SUCNR1, NPS, WNT5A, PLK1, DOCK9,
ADM2, PSEN1, PSMB2, ITSN2, KDM1A, GTF2A1, DIAPH1, SQSTM1, PTGDR2, PSMB5, SGK1, MFNG, CGN, NPY1R, PLTP, PPP3R1, DHX34, FOXO6, GLP2R, TTF2, LEP, GOLGA7, CCL17, RHOJ, NCKIPSD,
RGS9BP, EPOR, NCBP1, PTGIR, PRKG2, FNBP1L, OPN1MW3, CENPO, TLN1, NPBWR1, ADRA2B, F2RL1, RCE1, STK24, BCL11B, MPP3, ST3GAL4, ITGB1, PRPF38B, LGR4, KDR, PLG, COL1A2, EGR1, TACR1,
CCT6A, PSMC1, KIF7, LPAR1, NUP133, PRKCG, PDGFA, TFF3, HECW1, PHIP, PLPPR3, SPOPL, MAPK11, KIF5A, GNG8, ARPC4-TTLL3, WNT2B, NBEA, CAMKK1, IFT52, SHH, TSC2, GAB2, PTBP1, GPR39,
PSMD5, COL4A1, RXFP1, PTCH2, SPRED1, ARHGEF19, MSI2, DTX2, S100A8, CD80, FAM13A, ARHGEF33, H2BC26, EMD, ASH2L, DDX4, PIP5K1B, MYLK, VRK3, VANGL2, STOM, CNOT6L, SSTR4, PSMB10, OBSCN,
CD28, GRM5, RAPGEF3, TUBA1B, TRPC3, SMAD2, PLCB1, CENPP, HSP90AA1, ESRP2, YBX1, YKT6, PDYN, PTAFR, GPSM2, NOTCH1, FKBP4, GALR1, ARHGEF26, HDAC9, CTTN, AKR1C3, LAMA4, CDK4, ARHGEF37,
MAPKAPK3, GCG, PROK1, PLA2G4A, ESR1, ADRA1D, YWHAG, CDC42BPA, RGR, TAAR9, LRRK2, PDZD2, AKAP12, GGA3, FRAT1, FSHR, FZD6, ECT2, CPNE8, ADAM10, IQCE, IGF1, ERBB2, CXCL10, SCFD1,
MAP2K2, ERBB4, VPS35, PPP2CB, APH1A, NEURL1B, APOC1, RTKN, SPTBN2, RGS12, STRN, MFN2, OXTR, DLG1, XPO1, SFRP1, HHAT, NUP37, CYFIP2, PSME3, COL6A6, WWTR1, AMHR2, CDC42EP4, IL3,
TAS2R50, HRH2, SNAI2, NPY2R, KAT5, PDE2A, PROKR1, LEMD3, FGF22, MAMLD1, JAK2, PRKAA2, GNG5, NEDD8, ANKLE2, GRM3, PSMF1, CYFIP1, ZWILCH, SOX9, MTMR4, MAGED1, EEPD1, TAS2R5, PSEN2,
ATP6V0D1, NCSTN, STAM, TP53, ARAP1, TBP, PIK3R4, CRKL, CXCL11, SLITRK5, APLNR, GPC5, GNGT2, IL2, PTGER2, VEGFA, NFKBIA, PTPRJ, ITGA8, PCDHA6, UACA, CLIP3, SMAD5, GNA11, BUB1B-PAK6,
RACK1, MFN1, VPS72, EPS15L1, COL4A2, ZFYVE9, CASP8, RBBP7, CHRM4, HDAC3, NCF2, AP2S1, THEM4, RPS27, DDX5, EVC2, DNM2, SAV1, ARHGEF18, GPR161, CSF2, RDH10, ARHGAP27, GPR65, TAGAP,
DVL3, GPR132, MLST8, PMCH, H3-4, KDM4C, NGFR, PREX1, VPS29, GRPR, TNFAIP3, EDNRB, SRMS, PRKCH, SKA1, GPHB5, SYNGAP1, RYK, MEF2C, CCL19, H2AC7, PRKCA, ZWINT, GPS1, ITPR3,
MKNK1, YWHAH, E2F5, PFN2, CALCB, ARMCX3, DSG1, CXCR3, PLEKHG6, NPFF, TCF7, SMPD3, BCL2L1, CHRM3, COL6A2, LMNB1, IL3RA, LAMA1, RGS21, TNFAIP1, ARHGDIG, NRTN, ARHGAP12, IKZF1, RGS4,
HTR2C, GAS1, FERMT2, ZAP70, KLC1, PSMC2, SMAD6, F3, HTR2A, RPS6, FGFR3, CAV2, SMURF2, NUP160, MYH14, SCMH1, PSMD2, PDE11A, CENPL, POLR2I, CSK, CD55, ADRA2C, PDE6G, WDR35,
BIRC3, WNT7A, TAAR1, NTS, PTH1R, ARAP2, CDON, CCL4, IL2RG, AATF, PTCH1, RPS6KA5, PIP4K2A, MTA3, CCR9, APP, AKT1S1, ETV4, FGFRL1, P2RY6, RASGRF1, KDM1B, DIAPH3, GRAP, POLR2H,
DHRS3, NCOA1, LCK, STUB1, DRD1, GHRL, MYO6, RASGRP3, IL33R, ADORA2A, USP17L2, ATP2A3, CCP110, ITPR1, PSPN, DAB2IP, GPSM1, GRM4, GPR83, LATS2, WNT1, WWOX, POTEE, JAG2, SPATA13,
KCTD3, PKN2, EPGN, CUL1, UCHL5, KAT2A, SMC1A, PLPPR5, CENPT, ARHGEF1, CARM1, TFRC, GRIN2B, SMARCA4, NPY4R2, SRRM1, LETM1, GAST, CHRM1, FPR1, ADRB2, WNT10B, ADRB1, MUC20, LPAR2,
C5, CMKLR1, DUSP12, H2BC12, RIT2, ATP6V1B1, NDUFA5, PDGFD, PSMB9, IQGAP3, DISP2, CCL4L1, YWHAE, CALCA, KANSL1, THBS2, ARHGEF5, TAOK3, IL1RAP, GARRE1, ARRB2, POFUT1, VCL, TRIO, FRAT2,
ARHGEF10L, TAS2R39, ADRB3, MEMO1, GTF2F1, PSMD10, GABRA1, COL6A5, OTUD7B, ABHD17A, UBB, ADCY10, TNFRSF10B, TMPO, ADCYAP1, HMOX2, CXCR6, SLC4A7, FASN, GNAS, ITGB6, STMN2, PLAT, FZD9, ID4,
MTR, DHDDS, HNRNPC, STBD1, TNRC6B, NSFL1C, FGF17, DRD5, NPBWR2, TAB3, RALB, GABRB1, GNAL, MST1R, MAPKAPK5, ARHGEF6, HBEGF, GPS2, RPTOR, FAM91A1, ABHD12, INHBB, ADRA1A, MC1R, PIK3R3,
PSMC4, SH3GL3, CXCL3, DST, HTR1E, AGXT, ITGB3BP, QRFP, TAS2R40, LLGL1, TAOK1, CYBB, ITGA2B, BMPR1B, LEPROT, CDC42, GRK5, RORA, PARD3, TPM4, INSR, CSNK1A1, PSMD13, RUNX3, EPX,
ZNF217, PIP4K2C, EIF4B, PDE4B, CSNK2B, RHOT2, DKK1, SKI, COL6A1, MTA2, NR1H3, LPAR4, RANBP2, MAPK4, SEMA4F, TAS2R20, PCSK5, MMP2, GNB2, H2AC20, ATP6V0D2, CHD4, MPP7, ITGA3, HNRNPH1,
DNMBP, EGR2, MAPK13, DDRGK1, PELP1, NLRP3, PRKAR1B, IQGAP2, FLT3, ZDHHC21, NCAM1, GNGT1, PSMD8, SHB, RNF111, GALR3, GPR17, GNAO1, MEF2D, H2AZ2, PTPN6, ERBB3, ARL2, FMNL1, SH3KBP1,
WDR83, NAB1, CPAMD8, WNT3A, WNT11, GZMB, SMC3, NR1H2, MYL12B, GRB10, ARHGAP22, CCL3L1, PSMC6, RAP1A, CDCA8

Set: Signal Transduction R-HSA-162582
